Organism: Homo sapiens
Source: Enrichr library ClinVar 2025
Set type: genes associated with a disease
Resource: https://www.ncbi.nlm.nih.gov/clinvar/

Genes (13):
- COL2A1 (collagen type II alpha 1 chain)
- CRB1 (crumbs cell polarity complex component 1)
- CERKL (CERK like autophagy regulator)
- CNGB3 (cyclic nucleotide gated channel subunit beta 3)
- PRPH2 (peripherin 2)
- PROM1 (prominin 1)
- ELOVL4 (ELOVL fatty acid elongase 4)
- EYS (EGF-like photoreceptor maintenance factor)
- MED12 (mediator complex subunit 12)
- ABCA4 (ATP binding cassette subfamily A member 4)
- BEST1 (bestrophin 1)
- TULP1 (TUB like protein 1)
- CRX (cone-rod homeobox)

Set: STARGARDT DISEASE
